Organism: Homo sapiens
Source: ChEA3 tissue library, pancreas
Content: genes co-expressed with the factor in samples of this tissue

Co-expressed genes (300):
PLA2G12A, GP1BB, PIP4P2, OST4, SH3BGRL, PAIP2, GNG11, DNM3, RAB11A, TSC22D1, MCUR1, KLHDC1, CCDC175, SLA2, NT5C3A, MTURN, EMC3, SLC9A9, MPP1, MFAP3L, MORC1, PPBP, ACVR2A, CCL5, GFI1B,
GLCE, QTMAN, CD226, TLK1, PF4, CNST, F13A1, GRAP2, GP1BA, ACTR3B, GMPR, TZMP1, TUBA8, GNAZ, GASK1A, APLF, SPX, ACRBP, RAP1B, SH3BGRL2, RGS18, H2AC6, MED12L, TREML1, PCGF5,
FCER1G, P2RY12, LANCL3, CLEC1B, GCSAML, MAPRE2, CABP5, RGS6, TMEM140, MARCHF2, PADI4, ITGA2B, TUBB1, LY6G6F, RP11-1180F24.1, NRGN, ZNF271P, CXCR2P1, LIMS1, PRKAR2B, PKHD1L1, STON1-GTF2A1L, MPIG6B, PTCRA, YPEL5,
JAM3, BEND2, GUCY1B1, EGF, KIF2A, NAT8B, PARVB, SEMA4D, CD40LG, MAX, TARS3, TAL1, GP9, GGTA1P, RRM2P3, MAP3K7CL, SVIP, NDUFA6, DDX11L9, AKAP19, GABARAPL2, MPL, MMD, SBSPON, ZCCHC17,
ANGPT1, SLFN14, CTSW, ITGB3, RP3-370M22.8, GKAP1, FRMD3, DGKG, CAVIN2, MBNL1, EFHC2, KCNA3, PPBPP2, RP11-17M15.2, H3P6, RP11-142C4.5, PVALB, CFAP161, GPR55, CD36, AVPR1A, CMTM5, SUSD1, YWHAH, DAPP1,
LZIC, PDE5A, GUCY1A1, RGS10, PTGS1, PTPRJ, PTP4A2P2, ALOX12, COL24A1, MFSD1, CMTM2, RAB37, ARHGAP6, TRBV28, AKR1C5P, PCYT1B, TRPC6, NCBP2L, RIT1, OSTF1, SCGB1C2, RABGAP1L, PGRMC1, CCDC92, CLEC2L,
PGBD4P1, CLK3P2, LY6G6E, GNG8, SEPTIN5, BUD13P1, CDKN2D, AIG1, CCDC91, DYTN, TSPAN33, CRPPA, ENKUR, ARHGAP10, ANKRD55, CETP, PZP2P, TTC33, LIMS3, ATL1, NEK1, EFCAB13, CTD-3092A11.1, RAB31, XK,
XXBAC-BPG32J3.20, NEXN, STON2, AC006116.27, ACCSL, AC093642.5, WDR44, SCLT1, CD96, KIF28P, PTGDR, GLYATL1P1, H3C10, LY96, ANO2, TMEM108, SETDB2, EHD3, ISCU, TRAPPC1, AP000705.8, JAK2, CRBN, TNFSF13B, CTD-3092A11.3,
STMP1, TMSB4XP1, NDUFAF4P3, MINDY1, SAMSN1, ELOVL7, GP5, ZFAND6, TLR5, BIN2, PCMTD1, CDC42SE2, MMRN1, CCDC7, ANKRD28, ARL6IP5, METTL21EP, MYCT1, MCEMP1, TEC, ACER2, RP11-632K20.7, RP4-777O23.3, ADGRE1, TNNC2,
LGALS12, TRPC2, DOK2, NDST3, TRBV7-5, JAKMIP1, BTK, UBE2Q2, MORC3, SEC14L5, EAF2, SHOC2, REPS2, CHRNA2, BMP6, AL356053.1, E2F6P4, RP11-142C4.4, TREML4, UIMC1, UBE2F, MAN1A2, KLHL8, GNB5, CPNE5,
AKIRIN2, H2BC21, ARHGAP19-SLIT1, SAMD3, AC112198.1, P2RX1, SLC24A3, ZNF438, WIPF1, LY6G5C, TRAPPC3L, PF4V1, TM6SF1, ATP5F1E, FLI1, ASS1P1, PSTPIP2, NFE2, H1-6, SPANXN4, PRKCB, ARL15, EIF1B, GSTA6P, RP11-748H22.1,
BANK1, HACD4, XXBAC-BCX360G3.2, XXBAC-BPG554J19.2, CELF2, RHOBTB1, RUFY1, RP11-487E1.2, TRIM58, CH17-264B6.3, ZNF542P, GP6, RAB8A, RNF11, RSU1, RAB4A, MEF2C, BORCS6, AP1S2, LGALSL, HBQ1, LSMEM1, DMC1, FUNDC1, PRKACB

Transcription factor: ZNF385D (zinc finger protein 385D)
